Curated Gene Ontology annotations of one organism
Evidence codes: EXP inferred from experiment

cytoplasm (cellular component, GO:0005737)
- SiH_0663 (DNA-binding protein 7b): located in, EXP PMID:27853299

Organism: Saccharolobus islandicus HVE10/4
